# TRADD

Organism: Homo sapiens
Source: Harmonizome dataset Pathway Commons Protein-Protein Interactions
Set type: interacting protein
Association: protein-protein associations from low-throughput or high-throughput protein-protein interaction data
Measurement: association by data aggregation

TNFRSF1A-associated via death domain. The protein encoded by this gene is a death domain containing adaptor molecule that interacts with TNFRSF1A/TNFR1 and mediates programmed cell death signaling and NF-kappaB activation. This protein binds adaptor protein TRAF2, reduces the recruitment of inhibitor-of-apoptosis proteins (IAPs) by TRAF2, and thus suppresses TRAF2 mediated apoptosis. This protein can also interact with receptor TNFRSF6/FAS and adaptor protein FADD/MORT1, and is involved in the Fas-induced cell death pathway. [provided by RefSeq, Jul 2008] (NCBI Entrez Gene Database, 8717)

Genes (137):
- PRKCQ (protein kinase C theta)
- RPS3 (ribosomal protein S3)
- HSPD1 (heat shock protein family D (Hsp60) member 1)
- PRKCE (protein kinase C epsilon)
- DAPK1 (death associated protein kinase 1)
- USP2 (ubiquitin specific peptidase 2)
- PIK3CD (phosphatidylinositol-4,5-bisphosphate 3-kinase catalytic subunit delta)
- AIFM1 (apoptosis inducing factor mitochondria associated 1)
- IKBKG (inhibitor of nuclear factor kappa B kinase regulatory subunit gamma)
- ATP1A1 (ATPase Na+/K+ transporting subunit alpha 1)
- SLC25A6 (solute carrier family 25 member 6)
- CNTRL (centriolin)
- ACTG1 (actin gamma 1)
- PPP2CA (protein phosphatase 2 catalytic subunit alpha)
- GFRA1 (GDNF family receptor alpha 1)
- FADD (Fas associated via death domain)
- PDLIM7 (PDZ and LIM domain 7)
- KRT18 (keratin 18)
- EDAR (ectodysplasin A receptor)
- NRK (Nik related kinase)
- HSP90AB1 (heat shock protein 90 alpha family class B member 1)
- KPNB1 (karyopherin subunit beta 1)
- CYBA (cytochrome b-245 alpha chain)
- SLC25A5 (solute carrier family 25 member 5)
- CYLD (CYLD lysine 63 deubiquitinase)
- MAP3K1 (mitogen-activated protein kinase kinase kinase 1)
- PIK3CB (phosphatidylinositol-4,5-bisphosphate 3-kinase catalytic subunit beta)
- TNFRSF10B (TNF receptor superfamily member 10b)
- TNF (tumor necrosis factor)
- UBC (ubiquitin C)
- NRF1 (nuclear respiratory factor 1)
- CASP8 (caspase 8)
- TRAF1 (TNF receptor associated factor 1)
- PRKCD (protein kinase C delta)
- LRRK2 (leucine rich repeat kinase 2)
- HSPA1L (heat shock protein family A (Hsp70) member 1 like)
- TUBA3C (tubulin alpha 3c)
- TNFRSF25 (TNF receptor superfamily member 25)
- TRAF3 (TNF receptor associated factor 3)
- PRKCH (protein kinase C eta)
- SMPD3 (sphingomyelin phosphodiesterase 3)
- STRN3 (striatin 3)
- KRT8 (keratin 8)
- TNFAIP3 (TNF alpha induced protein 3)
- FAS (Fas cell surface death receptor)
- NFKB1 (nuclear factor kappa B subunit 1)
- LTA (lymphotoxin alpha)
- HSP90AA1 (heat shock protein 90 alpha family class A member 1)
- STAT1 (signal transducer and activator of transcription 1)
- LTB (lymphotoxin beta)
- CASP2 (caspase 2)
- ZMYND11 (zinc finger MYND-type containing 11)
- PRKDC (protein kinase, DNA-activated, catalytic subunit)
- RELA (RELA proto-oncogene, NF-kB subunit)
- STRN (striatin)
- PIK3CG (phosphatidylinositol-4,5-bisphosphate 3-kinase catalytic subunit gamma)
- MAP4K4 (mitogen-activated protein kinase kinase kinase kinase 4)
- NGFR (nerve growth factor receptor)
- TNFRSF10A (TNF receptor superfamily member 10a)
- TRIP12 (thyroid hormone receptor interactor 12)
- RAB11A (RAB11A, member RAS oncogene family)
- CASP10 (caspase 10)
- DAB2IP (DAB2 interacting protein)
- RIPK1 (receptor interacting serine/threonine kinase 1)
- BCL10 (BCL10 immune signaling adaptor)
- TUBB (tubulin beta class I)
- BID (BH3 interacting domain death agonist)
- MAP3K5 (mitogen-activated protein kinase kinase kinase 5)
- NAP1L1 (nucleosome assembly protein 1 like 1)
- CALM1 (calmodulin 1)
- RFFL (ring finger and FYVE like domain containing E3 ubiquitin protein ligase)
- C1QBP (complement C1q binding protein)
- XIAP (X-linked inhibitor of apoptosis)
- BIRC2 (baculoviral IAP repeat containing 2)
- PRDX2 (peroxiredoxin 2)
- DNAJA1 (DnaJ heat shock protein family (Hsp40) member A1)
- RFK (riboflavin kinase)
- PRDX1 (peroxiredoxin 1)
- BIRC3 (baculoviral IAP repeat containing 3)
- MAP4K5 (mitogen-activated protein kinase kinase kinase kinase 5)
- RCN2 (reticulocalbin 2)
- KRR1 (KRR1 small subunit processome component)
- CLTC (clathrin heavy chain)
- CDKN2A (cyclin dependent kinase inhibitor 2A)
- TNFRSF1A (TNF receptor superfamily member 1A)
- OPTN (optineurin)
- ATAD3A (ATPase family AAA domain containing 3A)
- CFLAR (CASP8 and FADD like apoptosis regulator)
- HSPA8 (heat shock protein family A (Hsp70) member 8)
- TXN (thioredoxin)
- PARK7 (Parkinsonism associated deglycase)
- LGALS3BP (galectin 3 binding protein)
- SMPD1 (sphingomyelin phosphodiesterase 1)
- EEF1A2 (eukaryotic translation elongation factor 1 alpha 2)
- IPO8 (importin 8)
- TNFRSF21 (TNF receptor superfamily member 21)
- MAP2K3 (mitogen-activated protein kinase kinase 3)
- PPP2R2A (protein phosphatase 2 regulatory subunit Balpha)
- RPS16 (ribosomal protein S16)
- TRAF2 (TNF receptor associated factor 2)
- RAB18 (RAB18, member RAS oncogene family)
- RAB7A (RAB7A, member RAS oncogene family)
- MAP4K2 (mitogen-activated protein kinase kinase kinase kinase 2)
- PRKCA (protein kinase C alpha)
- RNF31 (ring finger protein 31)
- UBB (ubiquitin B)
- IPO7 (importin 7)
- CAV1 (caveolin 1)
- MAP2K7 (mitogen-activated protein kinase kinase 7)
- SH3KBP1 (SH3 domain containing kinase binding protein 1)
- TRPC4AP (transient receptor potential cation channel subfamily C member 4 associated protein)
- TNIK (TRAF2 and NCK interacting kinase)
- CDK1 (cyclin dependent kinase 1)
- IKBKB (inhibitor of nuclear factor kappa B kinase subunit beta)
- TUBB4A (tubulin beta 4A class IVa)
- HIPK2 (homeodomain interacting protein kinase 2)
- RPS27 (ribosomal protein S27)
- SLC25A3 (solute carrier family 25 member 3)
- CHUK (component of inhibitor of nuclear factor kappa B kinase complex)
- TOMM70 (translocase of outer mitochondrial membrane 70)
- TNFRSF1B (TNF receptor superfamily member 1B)
- RBCK1 (RANBP2-type and C3HC4-type zinc finger containing 1)
- ANAPC10 (anaphase promoting complex subunit 10)
- PRKCG (protein kinase C gamma)
- PRKCB (protein kinase C beta)
- MCM3 (minichromosome maintenance complex component 3)
- SHARPIN (SHANK associated RH domain interactor)
- ATP2A2 (ATPase sarcoplasmic/endoplasmic reticulum Ca2+ transporting 2)
- PPP2R1A (protein phosphatase 2 scaffold subunit Aalpha)
- RAP1A (RAP1A, member of RAS oncogene family)
- MAP4K3 (mitogen-activated protein kinase kinase kinase kinase 3)
- CAD (carbamoyl-phosphate synthetase 2, aspartate transcarbamylase, and dihydroorotase)
- KRT14 (keratin 14)
- PIK3CA (phosphatidylinositol-4,5-bisphosphate 3-kinase catalytic subunit alpha)
- EEF2 (eukaryotic translation elongation factor 2)
- MAP3K14 (mitogen-activated protein kinase kinase kinase 14)
- VIM (vimentin)

Link: http://www.ncbi.nlm.nih.gov/gene/8717
